glycoprotein-N-acetylgalactosamine 3-beta-galactosyltransferase activity (GO:0016263)
Caenorhabditis elegans, WormEnrichr library Coexpression Predicted GO Molecular Function 2018

Set type: genes predicted for the term from their co-expression with genes already linked to it

Genes (131):
abch-1, acr-10, acr-11, acr-14, acr-7, agxt-1, aptf-1, aqp-12, aqp-4, asd-2, atf-4, atf-8, bbs-1, bbs-4, bbs-5, bed-3, bre-1, bro-1, bus-17, bus-2, bus-22, bus-8, C09D4.1, C09F5.3, C26D10.4,
C30A5.10, C47F8.3, C47F8.5, cdf-2, ceh-22, ceh-31, ceh-34, ces-1, cest-16, cka-2, clhm-1, dhhc-11, dma-1, dtmk-1, dyf-18, eat-16, eat-2, eat-5, erd-2.1, exc-7, F11E6.8, F13D11.4, F14B6.4, F26E4.3, F48F7.3,
fax-1, galt-1, glct-3, glr-8, gpa-17, grd-2, hda-11, his-41, hlh-15, hlh-6, ift-74, inx-12, inx-19, jkk-1, K02G10.5, lagr-1, lev-1, lgc-20, lgc-27, lgc-28, lgc-34, lgc-44, lin-44, mboa-1, mig-10,
mig-17, mps-2, nhr-258, nhx-5, nhx-9, nstp-3, nstp-8, ocr-4, osm-5, pfut-1, phy-4, plpp-1.2, pst-2, ptb-1, R07B7.9, R09D1.13, R12A1.3, ric-19, rrc-1, scpl-3, sfrp-1, str-102, str-135, str-173, str-94,
sup-9, syd-9, sym-2, T04G9.4, T06A4.1, T06C12.12, T09E11.10, T09F5.1, T10B5.4, T15D6.5, tap-1, tba-6, twf-2, twk-35, ugt-50, ugt-56, ugt-59, unc-115, unc-3, unc-86, unc-98, vps-25, W03F9.4, W04G5.5, W08G11.5,
W09D10.5, wdr-60, xbx-1, Y18H1A.9, Y38C1AB.1, Y71F9AR.2
